# Pazopanib CTD 00004656

Organism: Homo sapiens
Source: Enrichr library DSigDB
Set type: genes related to a drug: targets, kinase assay hits, perturbation signatures and literature links
Resource: http://tanlab.ucdenver.edu/DSigDB/DSigDBv1.0/

Genes (14):
- NR1H4 (nuclear receptor subfamily 1 group H member 4)
- YES1 (YES proto-oncogene 1, Src family tyrosine kinase)
- PPARD (peroxisome proliferator activated receptor delta)
- PPARG (peroxisome proliferator activated receptor gamma)
- CSF1R (colony stimulating factor 1 receptor)
- KIT (KIT proto-oncogene, receptor tyrosine kinase)
- AHR (aryl hydrocarbon receptor)
- ABCB11 (ATP binding cassette subfamily B member 11)
- TDP1 (tyrosyl-DNA phosphodiesterase 1)
- KDR (kinase insert domain receptor)
- ESR1 (estrogen receptor 1)
- PDGFRA (platelet derived growth factor receptor alpha)
- AR (androgen receptor)
- PDGFRB (platelet derived growth factor receptor beta)
